proximal germ cell proliferation variant WBPhenotype:0001033
Caenorhabditis elegans, WormEnrichr library Phenotypes WormBase 2018

Set type: genes associated with a phenotype

Genes (17):
- cki-1 (Cyclin-dependent kinase inhibitor 1)
- daf-1 (Cell surface receptor daf-1)
- daf-8 (Smad protein daf-8)
- ego-3
- gck-1 (Germinal center kinase 1;non-specific serine/threonine protein kinase)
- gon-11
- hop-1 (Presenilin hop-1)
- ksr-2 (Kinase suppressor of Ras B)
- lin-45 (Raf homolog serine/threonine-protein kinase)
- mek-2 (Dual specificity mitogen-activated protein kinase kinase mek-2)
- mett-10 (U6 small nuclear RNA (adenine-(43)-N(6))-methyltransferase)
- mpk-1 (Mitogen-activated protein kinase mpk-1)
- pro-1 (Pre-rRNA-processing protein pro-1)
- pro-2 (Nucleolar complex protein 2 homolog)
- pro-3 (Protein SDA1 homolog)
- puf-8 (PUM-HD domain-containing protein)
- rpoa-2 (DNA-directed RNA polymerase I subunit RPA2 homolog)
